Organism: Danio rerio
Source: FishEnrichr library GO Biological Process 2018
Set type: genes annotated to a Gene Ontology biological process

Genes (25):
- atp1a1a
- atp1a1b (ATPase Na+/K+ transporting subunit alpha 1b)
- atp1a2a (ATPase Na+/K+ transporting subunit alpha 2a)
- atp1a3a (ATPase Na+/K+ transporting subunit alpha 3a)
- atp1b1a (ATPase Na+/K+ transporting subunit beta 1a)
- atp1b1b (ATPase Na+/K+ transporting subunit beta 1b)
- atp1b2a (ATPase Na+/K+ transporting subunit beta 2a)
- atp1b2b (ATPase Na+/K+ transporting subunit beta 2b)
- atp1b3a (ATPase Na+/K+ transporting subunit beta 3a)
- atp1b3b (ATPase Na+/K+ transporting subunit beta 3b)
- atp1b4 (ATPase Na+/K+ transporting family member beta 4)
- si:cabz01090193
- si:cabz01102082
- slc12a1 (solute carrier family 12 member 1)
- slc12a10
- slc12a2 (solute carrier family 12 member 2)
- slc12a3 (solute carrier family 12 member 3)
- slc12a4 (solute carrier family 12 member 4)
- slc12a5b (solute carrier family 12 member 5b)
- slc12a7a (solute carrier family 12 member 7a)
- slc12a7b (solute carrier family 12 member 7b)
- slc12a8 (solute carrier family 12 member 8)
- slc12a9 (solute carrier family 12 member 9)
- tfap2b (transcription factor AP-2 beta)
- zgc:153039 (zgc:153039)

Set: potassium ion homeostasis (GO:0055075)
